Organism: Sus scrofa
Source: Gene Ontology annotations
Aspect: biological process
Evidence codes: IEA electronic annotation

Genes annotated directly (2):
- SHOX2 (SHOX homeobox 2): involved in, IEA
- NOTCH1 (notch receptor 1): involved in, IEA

GO term: cardiac right atrium morphogenesis
The process in which the right cardiac atrium is generated and organized.
Identifier: GO:0003213
Parent terms: is a cardiac atrium morphogenesis
